Gene list: Idiopathic Pneumonia Syndrome
Species: Homo sapiens
Database: Harmonizome dataset DisGeNET Gene-Disease Associations
Link: https://www.disgenet.org/browser/0/1/0/C1504431
Set type: disease
Association: gene-disease associations curated from genetic association studies
Measurement: genetic association by data aggregation from genome-wide association and other genetic association studies

Genes (18):
CALM2, IL17A, TNFRSF1A, IL6, CAMKMT, ISYNA1, KRIT1, FGF7, CALM1, IFNG, IL10, TNF, SLC27A4, CAD, IKBKB, IDO1, CALM3, AHR
